# Synoviopathy

Organism: Homo sapiens
Source: Enrichr library PheWeb 2019
Set type: genes mapped to variants associated with a trait
Resource: http://pheweb.sph.umich.edu/

Genes (16):
AL646016.1, ANTXRL, DDX53, EPHA3, FMN2, FOCAD, GRM7, GSX1, LEF1, RBFOX1, SCAF8, SLC22A2, SLC24A2, SMOX, TBL1X, TENM2
